microRNA: mmu-miR-181b-1-3p
Species: Mus musculus
Database: DIANA-TarBase v9

Targets supported by HITS-CLIP (5):
Adnp Antxr2 C2cd5 Ccn1 Gm20716
